# Exc L5-6 Fezf2 Or1L8 (id:225)

Organism: Homo sapiens
Source: Enrichr library HuBMAP ASCT plus B augmented w RNAseq Coexpression
Set type: marker genes of a cell type
Resource: https://hubmapconsortium.github.io/ccf-asct-reporter/

Genes (102):
- ALAS2 (5'-aminolevulinate synthase 2)
- ALOX5 (arachidonate 5-lipoxygenase)
- BCL11B (BCL11 transcription factor B)
- BTG1P1 (BTG anti-proliferation factor 1 pseudogene 1)
- CD2 (CD2 molecule)
- CD247 (CD247 molecule)
- CD3D (CD3 delta subunit of T-cell receptor complex)
- CD3E (CD3 epsilon subunit of T-cell receptor complex)
- CD40LG (CD40 ligand)
- CD5 (CD5 molecule)
- CD6 (CD6 molecule)
- CD8A (CD8 subunit alpha)
- CD8B (CD8 subunit beta)
- CIMAP2 (ciliary microtubule associated protein 2)
- CTSW (cathepsin W)
- CX3CR1 (C-X3-C motif chemokine receptor 1)
- CXCR1 (C-X-C motif chemokine receptor 1)
- DTHD1 (death domain containing 1)
- EDAR (ectodysplasin A receptor)
- EPB42 (erythrocyte membrane protein band 4.2)
- FASLG (Fas ligand)
- FCGR3A (Fc gamma receptor IIIa)
- FCGR3B (Fc gamma receptor IIIb)
- FCRL3 (Fc receptor like 3)
- FCRL6 (Fc receptor like 6)
- FGFBP2 (fibroblast growth factor binding protein 2)
- GNLY (granulysin)
- GP9 (glycoprotein IX platelet)
- GZMA (granzyme A)
- GZMB (granzyme B)
- GZMH (granzyme H)
- GZMK (granzyme K)
- GZMM (granzyme M)
- HBA1 (hemoglobin subunit alpha 1)
- HBA2 (hemoglobin subunit alpha 2)
- HBB (hemoglobin subunit beta)
- HBM (hemoglobin subunit mu)
- IGHA1 (immunoglobulin heavy constant alpha 1)
- IGHA2 (immunoglobulin heavy constant alpha 2 (A2m marker))
- IGHD (immunoglobulin heavy constant delta)
- IGHV3-23 (immunoglobulin heavy variable 3-23)
- IGHV5-51 (immunoglobulin heavy variable 5-51)
- IGKV3-20 (immunoglobulin kappa variable 3-20)
- IGLV1-47 (immunoglobulin lambda variable 1-47)
- IGLV2-14 (immunoglobulin lambda variable 2-14)
- IL18RAP (interleukin 18 receptor accessory protein)
- IL2RB (interleukin 2 receptor subunit beta)
- ITK (IL2 inducible T cell kinase)
- KIR2DL1 (killer cell immunoglobulin like receptor, two Ig domains and long cytoplasmic tail 1)
- KIR2DL3 (killer cell immunoglobulin like receptor, two Ig domains and long cytoplasmic tail 3)
- KIR2DS4 (killer cell immunoglobulin like receptor, two Ig domains and short cytoplasmic tail 4 (gene/pseudogene))
- KIR3DL1 (killer cell immunoglobulin like receptor, three Ig domains and long cytoplasmic tail 1)
- KIR3DL2 (killer cell immunoglobulin like receptor, three Ig domains and long cytoplasmic tail 2)
- KLRB1 (killer cell lectin like receptor B1)
- KLRC1 (killer cell lectin like receptor C1)
- KLRC4 (killer cell lectin like receptor C4)
- KLRC4-KLRK1 (KLRC4-KLRK1 readthrough)
- KLRD1 (killer cell lectin like receptor D1)
- KLRF1 (killer cell lectin like receptor F1)
- KLRK1 (killer cell lectin like receptor K1)
- KRT1 (keratin 1)
- KRT72 (keratin 72)
- KRT73 (keratin 73)
- LCK (LCK proto-oncogene, Src family tyrosine kinase)
- LGR6 (leucine rich repeat containing G protein-coupled receptor 6)
- LOC101927439 (uncharacterized LOC101927439)
- LOC105374392 (uncharacterized LOC105374392)
- LOC105377183 (uncharacterized LOC105377183)
- NLRP6 (NLR family pyrin domain containing 6)
- P2RY13 (purinergic receptor P2Y13)
- PF4 (platelet factor 4)
- PIK3IP1 (phosphoinositide-3-kinase interacting protein 1)
- PLCG2 (phospholipase C gamma 2)
- PRF1 (perforin 1)
- PRKCH (protein kinase C eta)
- PTGDR (prostaglandin D2 receptor)
- RAB37 (RAB37, member RAS oncogene family)
- S1PR5 (sphingosine-1-phosphate receptor 5)
- SAMD3 (sterile alpha motif domain containing 3)
- SCML4 (Scm polycomb group protein like 4)
- SH2D1B (SH2 domain containing 1B)
- SIRPG (signal regulatory protein gamma)
- SPOCK2 (SPARC (osteonectin), cwcv and kazal like domains proteoglycan 2)
- SYTL1 (synaptotagmin like 1)
- TC2N (tandem C2 domains, nuclear)
- THEMIS (thymocyte selection associated)
- TIGIT (T cell immunoreceptor with Ig and ITIM domains)
- TRBC1 (T cell receptor beta constant 1)
- TRBV19 (T cell receptor beta variable 19)
- TRBV29-1 (T cell receptor beta variable 29-1)
- TRBV5-1 (T cell receptor beta variable 5-1)
- TRBV7-9 (T cell receptor beta variable 7-9)
- TRDV2 (T cell receptor delta variable 2)
- TRGV10 (T cell receptor gamma variable 10 (non-functional))
- TTC16 (tetratricopeptide repeat domain 16)
- TTC22 (tetratricopeptide repeat domain 22)
- UBASH3A (ubiquitin associated and SH3 domain containing A)
- VIPR1 (vasoactive intestinal peptide receptor 1)
- ZAP70 (zeta chain of T cell receptor associated protein kinase 70)
- ZBP1 (Z-DNA binding protein 1)
- ZNF683 (zinc finger protein 683)
- ZNF831 (zinc finger protein 831)
